Organism: Drosophila melanogaster
Source: GTRD 18.06
Method: at least one ChIP-seq meta-cluster of the factor in the promoter, -1000 to +100 bp from the transcription start site

Bound genes (424):
AANATL7, Acsf2, Adk2, Aladin, amon, Amun, ana, Ank2, aos, Aplip1, Apoltp, aralar1, Argk1, Arp10, aru, Asator, asRNA:CR43469, asRNA:CR43964, asRNA:CR44512, asRNA:CR45136, asRNA:CR46005, Atet, B52, bbg, bbx,
beta4GalNAcTB, betaggt-I, bgcn, bib, bowl, Brf, Bro, brp, BubR1, bys, Ca-alpha1T, CAP, capu, CBP, Cbs, Cfp1, CG10237, CG10286, CG10338, CG10383, CG10555, CG1090, CG11162, CG11504, CG11594,
CG11964, CG12065, CG1227, CG12321, CG12480, CG12643, CG12935, CG12990, CG13038, CG13058, CG13501, CG13868, CG13912, CG13921, CG14100, CG14207, CG14275, CG14606, CG14615, CG14636, CG14853, CG14984, CG15043, CG15390, CG15525,
CG15747, CG15784, CG15894, CG1602, CG16734, CG16762, CG16956, CG17036, CG17075, CG17249, CG17260, CG17778, CG1785, CG17896, CG17982, CG18480, CG18622, CG1888, CG2004, CG2258, CG2816, CG2930, CG2961, CG30411, CG30457,
CG31174, CG31431, CG31510, CG31650, CG31689, CG31705, CG31869, CG31886, CG32115, CG32137, CG32267, CG32767, CG33080, CG3309, CG33116, CG33281, CG3348, CG3376, CG33927, CG34038, CG34056, CG34384, CG34417, CG3588, CG3609,
CG3625, CG4199, CG42268, CG42329, CG42353, CG42564, CG42566, CG42724, CG42784, CG42815, CG42832, CG43102, CG4313, CG43347, CG43658, CG43759, CG43850, CG44000, CG44001, CG4440, CG4467, CG4496, CG45064, CG45065, CG4586,
CG46308, CG4733, CG4766, CG4829, CG4860, CG5004, CG5160, CG5254, CG5541, CG6178, CG6415, CG6602, CG6763, CG7179, CG7220, CG7300, CG7330, CG7368, CG7694, CG7768, CG7889, CG8202, CG8665, CG9164, CG9498,
CG9503, CG9981, CG9992, chas, chb, chif, chn, Cht7, Cnep1r2, CngA, cpo, Cpsf100, CR15345, CR30374, CR33222, CRAT, Cyp313b1, DCP2, dikar, dlg1, DNaseII, dnc, Dpp10, dpr13, dpr14,
dpr20, Drat, Drip, Dtwd2, Duba, Duox, Dys, E(z), E23, eEF1alpha1, eIF2Bbeta, elav, EndoB, Ent2, Ercc1, FBgn0019643, FBgn0028336, FBgn0036999, FBgn0086030, FBgn0086031, FBgn0259700, FBgn0260441, Fhos, fkh, fne,
Fntb, fray, Fs, FucTB, gammaTub23C, Gbs-76A, GILT2, GNBP1, GNBP2, Golgin245, Gr32a, Gr64a, Gs2, GstZ2, Gycbeta100B, Hexo2, Hr51, Hrb87F, Hs3st-A, Hsp27, Idua, Iml1, IntS6, Inx7, jar,
jp, Kah, Kal1, Karl, l(1)G0320, l(3)neo38, LanB1, Ldh, Lip4, lncRNA:CR31044, lncRNA:CR31840, lncRNA:CR32660, lncRNA:CR33218, lncRNA:CR34335, lncRNA:CR42657, lncRNA:CR42794, lncRNA:CR43126, lncRNA:CR43263, lncRNA:CR43399, lncRNA:CR43700, lncRNA:CR44498, lncRNA:CR44619, lncRNA:CR44651, lncRNA:CR44810, lncRNA:CR44868,
lncRNA:CR45196, lncRNA:CR45543, lncRNA:CR45585, lncRNA:CR45627, lncRNA:flam, LysX, M1BP, Mad, magu, Mal-A5, Mat1, Mcad, Mcm2, MED17, MESR4, mfr, MFS12, MFS18, mgl, Mgstl, Moe, moon, mRpL24, mRpL4, Msp300,
mthl5, Mur2B, MYPT-75D, ND-ASHI, nebu, nej, Nepl19, Nepl20, Nlg2, nord, Nrx-1, Obp99b, org-1, OtopLa, out, p38a, Pal2, pasi1, pbl, pdgy, PGRP-LB, PGRP-SA, ph-d, ph-p, PHDP,
pico, PIG-G, pigs, pip, Pits, Plp, plx, Poxm, ppk11, ppk16, prage, Prip, prtp, Ptp36E, Ptpmeg2, pum, rdgC, Rdh1, regucalcin, Reph, Rhp, RIC-3, rictor, RluA-1, Rnp4F,
RPA1, RpL18A, RpS10b, RpS14b, RpS15Aa, RpS28b, RpS3A, RpS6, Rrp1, Rsbp15, Rtca, Rtel1, Sarm, scat, Sclp, sdk, sds22, SerRS, Setd3, sev, sff, shep, sky, sls, SMC2,
snoRNA:abba-a, snoRNA:Me28S-A774a, snoRNA:Me28S-A774b, snoRNA:Or-aca2, Sou, sp3, spidey, spirit, Spn, Sptr, Sqor, Src64B, stops, su(r), subdued, Svil, sw, Syb, Syx4, t-cup, Ten-a, tilB, Toll-7, trh, trio,
Trmt6, tRNA:Ile-AAT-1-9, tRNA:Met-CAT-1-2, Trpm, Tsp29Fb, Tsp42El, Tsp5D, Tsp66E, tst, TTLL5, Ubr3, Ugalt, Ugt302E1, Ugt302K1, Ugt49B2, Unr, usp, Vav, vig2, Wnt4, wtrw, XRCC1, yin, zetaTry

Factor: Meics (Meiotic central spindle)
